Set: GOBP_POSITIVE_REGULATION_OF_ARP2_3_COMPLEX_MEDIATED_ACTIN_NUCLEATION
Species: Mus musculus
Database: MSigDB 2026.2.Mm, GO biological process
Description: positive regulation of Arp2/3 complex-mediated actin nucleation
Exact source: GO:2000601

Members (8):
Abi2, Brk1, Cyfip1, Fchsd2, Nckap1, Wasf1, Wasf2, Wasf3
